Organism: Mus musculus
Source: Enrichr library MGI Mammalian Phenotype Level 4 2024
Set type: genes associated with a phenotype
Resource: http://www.informatics.jax.org/

Genes (65):
Agpat2, Amelx, Atp4a, Barx1, Baz1a, Clcnka, Cxadr, Dnase1l2, Dpyd, Dync2i1, Fgf20, Fgfr2, Foxl1, Rufy3, Gars1, Gdf11, Gnptab, Hes1, Ifit3, Il6st, Kl, Krt5, Mcoln1, Mllt6, Mmp2,
Mycn, Myo6, Nme1-nme2, Nucks1, Pabir2, Pals2, Pck2, Pdcd6ip, Pdgfra, Pdx1, Percc1, Plg, Ppfibp2, Ptp4a2, Pyroxd1, Rab39b, Rdh10, Rel, Rnase6, Rnf135, Rttn, Sec24d, Slc12a5, Slc29a3, Slc36a1,
Smad1, Smchd1, Snx10, Sox2, Sufu, Tecr, Tff1, Tff2, Tmem209, Trh, Tspan32, Ulk4, Upf3b, Wasf2, Xaf1

Gene set: Abnormal Stomach Morphology MP:0000470
